# DMAB-anabaseine dihydrochloride

Organism: Homo sapiens
Source: Probes & Drugs

Targets (12):
- ALDH1A1 (aldehyde dehydrogenase 1 family member A1): biochemical pActivity 4.4
- ALOX15 (arachidonate 15-lipoxygenase): biochemical pActivity 4.6
- CHRNA4 (cholinergic receptor nicotinic alpha 4 subunit): biochemical pActivity 6.77
- CHRNA7 (cholinergic receptor nicotinic alpha 7 subunit): biochemical pActivity 7.1
- CHRNB2 (cholinergic receptor nicotinic beta 2 subunit): biochemical pActivity 6.77
- CYP3A4 (cytochrome P450 family 3 subfamily A member 4): biochemical pActivity 5.0
- HSD17B10 (hydroxysteroid 17-beta dehydrogenase 10): biochemical pActivity 4.55
- KDM4E (lysine demethylase 4E): biochemical pActivity 4.4
- KMT2A (lysine methyltransferase 2A): biochemical pActivity 4.65
- MAPK1 (mitogen-activated protein kinase 1): biochemical pActivity 4.4
- MAPT (microtubule associated protein tau): biochemical pActivity 4.8
- MEN1 (menin 1): biochemical pActivity 4.65
